Organism: Homo sapiens
Source: Enrichr library BioPlanet 2019
Set type: genes taking part in a curated pathway
Resource: https://tripod.nih.gov/bioplanet/

Genes (65):
ADCYAP1R1, ARAF, ATF1, BAD, BRAF, CREB1, DPM2, DUSP4, DUSP6, DUSP9, EEF2K, EGFR, EIF4E, EIF4EBP1, ELK1, ERBB3, ERBB4, GNAS, GRB2, HRAS, IGF1R, ITGB1, KAT5, KLK2, KRAS,
MAP2K1, MAP2K2, MAP3K8, MAPK1, MAPK3, MKNK1, MKNK2, MOS, MYC, NGF, NGFR, NRAS, PDGFRA, PPP2CA, PPP2R5D, PRKACA, PRKACB, PRKACG, PTPRR, RAF1, RAP1A, RPS6KA1, RPS6KA2, RPS6KA3, RPS6KA4,
RPS6KA5, RPS6KA6, RPS6KB1, RPS6KB2, RPS6KB3, RPS6KC1, SHC1, SHC2, SHC3, SHC4, SOS1, SOS2, SRC, STAT3, TERT

Gene set: ERK1/ERK2 MAPK pathway
